ROR1 (Homo sapiens): relations recorded in curated interaction databases

ROR1 interacts with ACBD3 (IntAct/BioGRID) [PMID 35384245]; AHNAK2 (IntAct/BioGRID) [PMID 35384245]; APP (BioGRID) [PMID 21832049]; ARF4 (IntAct/BioGRID) [PMID 35384245]; ARHGAP32 (IntAct/BioGRID) [PMID 35384245]; BAIAP2 (IntAct/BioGRID) [PMID 35384245]; BAIAP2L1 (IntAct/BioGRID) [PMID 35384245]; BCKDHA (IntAct/BioGRID) [PMID 35384245]; CALM1 (BioGRID) [PMID 35384245]; CALM2 (IntAct/BioGRID) [PMID 35384245]; CALM3 (BioGRID) [PMID 35384245]; CAV1 (BioGRID) [PMID 34079125]; CAVIN1 (BioGRID) [PMID 33370472]; CDC37 (IntAct/BioGRID) [PMID 35384245]; CDKN2A (IntAct/BioGRID) [PMID 35384245]; CEP55 (IntAct/BioGRID) [PMID 35384245]; CLEC4A (BioGRID) [PMID 33961781]; CLGN (IntAct/BioGRID) [PMID 35384245]; CNP (IntAct/BioGRID) [PMID 35384245]; DDX27 (IntAct/BioGRID) [PMID 35384245]; DDX47 (IntAct/BioGRID) [PMID 35384245]; DHX9 (IntAct/BioGRID) [PMID 35384245]; DSG2 (IntAct/BioGRID) [PMID 35384245]; DUSP14 (IntAct/BioGRID) [PMID 28065597]; DUSP18 (IntAct/BioGRID) [PMID 28065597].
ROR1 interacts with DUSP19 (IntAct/BioGRID) [PMID 28065597]; DUSP21 (IntAct/BioGRID) [PMID 28065597]; DUSP29 (IntAct/BioGRID) [PMID 28065597]; ECPAS (IntAct/BioGRID) [PMID 35384245]; EGFR (IntAct) [PMID 22439932]; EIF2S1 (IntAct/BioGRID) [PMID 35384245]; EIF2S2 (IntAct/BioGRID) [PMID 35384245]; EPHA2 (IntAct/BioGRID) [PMID 35384245]; EPPK1 (IntAct/BioGRID) [PMID 35384245]; EPS8 (IntAct/BioGRID) [PMID 35384245]; ERBB3 (IntAct) [PMID 22439932]; ERBIN (IntAct/BioGRID) [PMID 35384245]; FADD (IntAct) [PMID 30561431]; FAM131B (BioGRID) [PMID 35384245]; FAM171A1 (IntAct/BioGRID) [PMID 35384245]; FAM171A2 (IntAct/BioGRID) [PMID 35384245]; GJA1 (BioGRID) [PMID 34079125]; GORASP2 (IntAct/BioGRID) [PMID 35384245]; GRWD1 (IntAct/BioGRID) [PMID 35384245]; HIGD1A (IntAct/BioGRID) [PMID 35384245]; HLA-A (IntAct/BioGRID) [PMID 35384245]; HNRNPA3 (IntAct/BioGRID) [PMID 35384245]; HRAS (BioGRID) [PMID 30639242]; HSD17B4 (IntAct/BioGRID) [PMID 35384245]; HSP90AA1 (BioGRID) [PMID 33370472].
ROR1 interacts with HSPA1A (BioGRID) [PMID 35384245]; HSPA1B (BioGRID) [PMID 35384245]; HSPA7 (BioGRID) [PMID 35384245]; HYOU1 (IntAct/BioGRID) [PMID 35384245]; ILKAP (IntAct/BioGRID) [PMID 28065597]; JUP (IntAct/BioGRID) [PMID 35384245]; KCNK3 (IntAct) [PMID 36012204]; KRAS (IntAct/BioGRID) [PMID 30194290, 30639242]; LGALS3BP (IntAct/BioGRID) [PMID 35384245]; LSR (IntAct/BioGRID) [PMID 35384245]; MACROH2A1 (IntAct/BioGRID) [PMID 35384245]; MFHAS1 (IntAct/BioGRID) [PMID 29513927]; MORC3 (IntAct/BioGRID) [PMID 23153538]; MRPS31 (IntAct/BioGRID) [PMID 35384245]; MRTO4 (IntAct/BioGRID) [PMID 35384245]; NIFK (IntAct/BioGRID) [PMID 35384245]; NOTCH2 (IntAct/BioGRID) [PMID 35384245]; NRAS (IntAct/BioGRID) [PMID 30194290]; NSUN2 (IntAct/BioGRID) [PMID 35384245]; NUMB (IntAct/BioGRID) [PMID 35384245]; NUMBL (IntAct/BioGRID) [PMID 35384245]; NUP155 (IntAct/BioGRID) [PMID 35384245]; NUP93 (IntAct/BioGRID) [PMID 35384245]; OCLN (BioGRID) [PMID 34079125]; PICALM (IntAct/BioGRID) [PMID 35384245].
ROR1 interacts with PIK3R1 (IntAct/BioGRID) [PMID 22439932, 35384245]; PIK3R2 (IntAct/BioGRID) [PMID 35384245]; PLEC (IntAct/BioGRID) [PMID 30021884]; PPM1B (IntAct/BioGRID) [PMID 28065597]; PPM1F (IntAct/BioGRID) [PMID 28065597]; PRKD3 (BioGRID) [PMID 35384245]; PTPN6 (IntAct/BioGRID) [PMID 28065597]; PTPRR (IntAct/BioGRID) [PMID 28065597]; PWP2 (IntAct/BioGRID) [PMID 35384245]; RAB1C (IntAct) [PMID 35384245]; RALY (IntAct/BioGRID) [PMID 35384245]; RBM14 (IntAct/BioGRID) [PMID 35384245]; RNF123 (BioGRID) [PMID 29676528]; RNF43 (BioGRID) [PMID 34702444]; ROR2 (IntAct/BioGRID) [PMID 35384245]; RYK (BioGRID) [PMID 33961781]; SEC24A (IntAct/BioGRID) [PMID 35384245]; SEC63 (IntAct/BioGRID) [PMID 35384245]; SERPINB13 (IntAct/BioGRID) [PMID 28514442, 33961781]; SERPINH1 (IntAct/BioGRID) [PMID 35384245]; SFXN1 (IntAct/BioGRID) [PMID 35384245]; SRC (IntAct) [PMID 22439932]; SRPRA (IntAct/BioGRID) [PMID 35384245]; SRSF9 (IntAct/BioGRID) [PMID 35384245]; SSRP1 (IntAct/BioGRID) [PMID 35384245].
ROR1 interacts with STOML2 (IntAct/BioGRID) [PMID 35384245]; STYX (IntAct/BioGRID) [PMID 28065597]; SUPT16H (IntAct/BioGRID) [PMID 35384245]; SYT2 (BioGRID) [PMID 33961781]; TBC1D1 (IntAct/BioGRID) [PMID 23153538]; TBC1D4 (IntAct/BioGRID) [PMID 23153538]; TMEM17 (IntAct/BioGRID) [PMID 26638075]; TNIP1 (IntAct) [PMID 30561431]; TOMM22 (IntAct/BioGRID) [PMID 35384245]; TRIM21 (IntAct/BioGRID) [PMID 23153538]; UBE2N (IntAct/BioGRID) [PMID 35384245]; UNC5B (IntAct/BioGRID) [PMID 35384245]; USP6NL (IntAct/BioGRID) [PMID 35384245]; USP9Y (IntAct/BioGRID) [PMID 35384245]; VANGL1 (IntAct/BioGRID) [PMID 35384245]; VAPB (BioGRID) [PMID 34948065]; VIRMA (BioGRID) [PMID 29507755]; WNT5A (IntAct/DIP) [PMID 18287027]; XPNPEP3 (IntAct/BioGRID) [PMID 35384245].